Organism: Mus musculus
Source: miEAA, miRBase Seed family mature

microRNAs (1):
- mmu-miR-340-3p

microRNA set: CCGUCUC
